Disease: renal tubular acidosis, distal, 4, with hemolytic anemia
Species: Homo sapiens
Database: GenCC gene-disease validity submissions
Identifier: MONDO:0012700

Genes (1):
- SLC4A1 (solute carrier family 4 member 1 (Diego blood group)): strong (autosomal recessive, Labcorp Genetics (formerly Invitae)) PMID:9854053 PMID:10926824; supportive (autosomal dominant, Orphanet); strong (autosomal recessive, PanelApp Australia) PMID:7949112 PMID:8640229; definitive (autosomal recessive, Natera); 1 more
